Gene set: intermediate stratum of JcPL
Species: Mus musculus
Database: Enrichr library Allen Brain Atlas
Set type: genes expressed above or below the brain average in a brain structure
Resource: http://www.brain-map.org/

Up-regulated or higher (301):
Mphosph10, Apold1, Tbc1d22a, Gli3, Fxyd3, Wdr43, Senp3, Srsf10, Crlf1, Sema3f, Vwf, B4galt4, Mvp, Sec24d, Zbtb17, C19ORF18, Dgka, Zfpm2, Dsp, Lrrtm4, Hes3, Srek1, Chordc1, Sin3b, Ippk,
Tnfrsf18, Emg1, Or14j1, Amtn, Slc25a42, Iqgap2, Atxn7l2, Rprd1a, Prdm5, Rnf8, Ston1, Pds5a, Vav3, Ciita, Vps45, Tab2, Btn2a2, Ttn, Fyco1, Hpn, Sh3gl1, Trit1, Ttc13, Slc7a11, D5Ertd579e,
Mcm6, Invs, Pkib, Pax3, Ccdc85a, Vav1, Ppp1r11, Rbl2, Lyg2, Shprh, Nlrc5, Fam163b, C1ql2, Plekhg1, Ralgapa2, Rnase9, Gpat3, Rfx6, Rln1, Smarcd2, Stxbp6, Mpi, Krt5, Egfl7, Fbxo24,
Slc25a34, Fyn, Bzw1, Smoc2, Or5ar1, Gpr151, Rcc2, Epha7, Pias2, Bbs10, Galnt17, Ddx41, Grid2ip, ZNF726, Sycp3, Dsg4, Trpc6, Ndufs3, Slc39a6, Amhr2, Epha1, Sh3bp5, Sbf1, Nsun7, Tcf7l2,
Rfx3, Ntng1, Cdc23, Krtdap, Gdpd5, Tial1, Cuedc1, Abcc4, Gpc4, Gon4l, Ly6d, Or52b2, Ube2d1, Prox1, Adgrf5, Fabp4, Gjb6, Ddx59, Ptpn11, Lhfpl2, Spock3, Ehd1, Nsa2, Pcgf5, Tnfrsf25,
Odad2, Rasl10a, Slc24a1, Arsj, Reep2, Klhl22, Gdpd4, Lct, Tbkbp1, Faf2, C1ORF106, Nxt2, Ccdc82, Csf2ra, Agxt2, Mcoln1, Ffar3, Col16a1, Dpy19l2, Irag1, Slitrk3, Cdh19, Rgs16, Retsat, Npr2,
Mindy3, Itpka, Marchf1, Tanc1, Dydc1, Lztr1, Fzd1, Pikfyve, Slc7a14, Serpini2, Ccr10, Or10a2, Vwa3b, Ccar1, Elmo2, Slco4c1, Laptm5, Mib2, C1ORF50, Tmem239, Phip, Mettl15, Cp, Fcer1a, Ttc27,
Unc79, Ezh1, Tex13b, Gys2, Glis3, Vgll2, Htatsf1, ZNF606, Sipa1l3, ZNF205, Wipi1, Pygb, Ppie, Pitx2, Nudt13, Cbfb, Btbd16, Dcakd, Bptf, Spata2, Pkia, Rras2, Spink1, Dhx40, Pabir2,
Ccbe1, Clvs2, Rsl1d1, Cfh, Slc66a2, Grin2d, Atxn1, Cyp7b1, Clp1, Cdc40, Fbxo25, Slc29a1, Slc26a1, Gtsf1, Atl2, Sars2, Kif26b, Adra2b, F2rl2, Dpt, Sp1, Myom1, Or2b11, Or6n1, Pcgf6,
Snx15, Marchf11, She, Tnc, Sys1, Tdp1, Ttc36, Spo11, Lrfn5, St18, ZNF558, Htr4, Tnfaip6, Pou4f3, Dnaaf19, Psmc3, Mtmr12, Ntf3, Sestd1, Esrrb, Nprl3, Prc1, Mos, Cxcl5, Dpf3,
Myl9, Ddx31, Vtn, Ddx4, Rpl18a, Senp2, Popdc2, Cachd1, Eya4, Ranbp6, Zcchc7, Myo1h, Fnip2, Tnf, Sf3a3, Tdo2, Map3k14, Chrna3, Cxxc1, Ppfia2, Gpbp1, Trim11, Ubqlnl, Ccdc28b, Klf13,
Mrc1, Gpn1, Ttll10, Sema5a, Tcf12, Ybey, Slc4a7, Bcl7a, Ngrn, Mecom, Thg1l, Slitrk6, Unc45b, Med17, Pabpc5, Ubxn1, Cdh24, Heatr5a, Nell1, Carmil1, KIAA0100, Rbpms, Vps13c, Map7d3, Il1rap,
Cry1

Down-regulated or lower (300):
Abcb4, Abcd4, Abhd2, Acads, Accs, Ccr9, Acot8, Actn4, Adam19, Adamtsl2, ADH1C, Adm, Prg3, Akr1b10, AKR1C3, Aldh1l2, Alkbh1, Alpk2, Alppl2, Ankib1, Ankrd28, Ankrd35, Anxa4, Anxa7, Ap3s2,
Arhgap26, Arhgef16, Arpc2, Art3, Aspdh, Atg12, Atg2a, Atic, Rad54l, B3gnt8, Bag2, Bbox1, Bcat2, Bche, Bcorl1, Bcr, Bid, Birc2, Birc5, Boc, Btk, Btn1a1, C10ORF10, C10ORF90, C15ORF57,
C16ORF72, C17ORF67, C17ORF80, C1ORF68, C1ORF74, C1ORF85, C6ORF118, C8ORF37, Ccdc54, Ccdc63, Ccdc83, Cckbr, Ccl22, Ccn4, Ccrl2, Cd200r1, Cd320, Cd86, Cdc34, Cenph, Cfap263, Cfap68, Chrm4, Clcc1, Cldn9,
Clybl, Col18a1, Col24a1, Col7a1, Cox4i2, Cpap, Creb1, Creb3l3, Crh, Crhr2, Cripto, Csf3, Ctla4, Cxcl10, Cxcl16, Cyb5r1, D2hgdh, Dbt, Dcaf10, Dctd, Dennd3, Dhh, Dhrs11, Dlx1, Crp,
Dmp1, Dnajb4, Dnase1l1, Dnase2a, Dph2, Emcn, Eps8l3, Epx, Erap1, Etnk2, Etv6, Exosc6, Fam124a, Fam149b, Fam76b, Fbp2, Fdft1, Fgd2, Fgf6, Fosl2, Foxd3, Foxd4, Frg1, Gabra6, Gcnt1,
Gfi1b, Gls, Gmds, Gpr176, Gspt2, Hacd1, Hax1, HIST1H2BI, Hmox1, Homer2, Hpcal1, Hsd17b14, Hsd17b2, Hsf2, Hspb2, Htr3a, Htr3b, Htr6, Igf1, Impg2, Ints8, Itgad, Jaml, Kcna10, Kcne2,
Kcne4, Kcnk13, Kif12, Kit, Krt23, Krtcap2, Larp1, Lig1, Lmx1b, Lrrc8a, Lypd4, Marco, Mcm3, Mcm9, Mcrs1, Meis2, Mep1a, Mepe, Mlxipl, Mmp11, Mrpl32, Mrps12, Mrps2, Mrps23, MS4A6A,
Mthfd1l, Mybpc2, Mylpf, Myo1c, Mypn, Nagk, Nfil3, Niban1, Nipsnap3a, Nmb, Nme8, Nphs2, Nras, Nsdhl, Nsmce1, Nuak1, Nudt16, Odf2l, Os9, Osgin1, Padi1, Pafah2, Paics, Panx1, Pag1,
Pcmtd1, Pcsk9, Pctp, Pex5, Pfdn1, Pgd, Pid1, Pik3r4, Pir, Pkp3, Pla2g2c, Plbd1, Plcb3, Pmepa1, Pnpla2, Pnrc2, Pold2, Rbp7, Ppcs, Ppm1d, Proc, Ptgr2, Rab22a, Rab3b, Rassf7,
Rcc1l, Rfc3, Rhbdf2, Rhebl1, Riox2, Rnf222, Ropn1l, Rpp14, Rpp21, Rtl5, S100a10, S1pr4, Scarb1, Scnn1b, Sema3a, Sh2d1a, Shh, Slc26a8, Slc33a1, Slc41a3, Slc45a2, Slc5a1, Slc7a5, Smtnl2, Snrnp27,
Snrpd2, Snx5, Spata20, Spryd4, Srbd1, Stat5b, SULT1C3, Sync, Tada2a, Tap2, Tas2r146-ps1, Tbl1x, Tbrg4, Tcta, Terf1, Tex22, Timd4, Tlx2, Tm6sf1, Tmem97, Tmub1, Tnfrsf12a, Tnk1, Trappc5, Trhr,
Trmt6, Ttc12, Ttl, Ttll12, Tut1, Txn1, Ube2a, Ube2f, Ubl4a, Uso1, Vpreb3, Vps72, Yap1, Zbp1, Zcchc4, Zdhhc13, Zdhhc2, Zfp346, Zfp42, Zfp618, Zmynd10, ZNF208, ZNF623, Zranb3, Zswim3
